Gene set: cdc45mcm27gins
Species: Homo sapiens
Database: Harmonizome dataset GeneRIF Biological Term Annotations
Set type: biological term
Association: gene-biological term associations from literature-supported statements describing functions of genes
Measurement: association by literature curation

Genes (7):
MCM2, MCM10, POLE, RECQL4, WDHD1, CDC45, GINS2
